Organism: Mus musculus
Source: miEAA, miRWalk GO mature

microRNAs (5):
mmu-miR-122-5p, mmu-miR-324-3p, mmu-miR-15a-5p, mmu-miR-26a-5p, mmu-let-7b-5p

microRNA set: GO0048368 lateral mesoderm development
